# LINC00921

Organism: Homo sapiens
Source: Enrichr library lncHUB lncRNA Co-Expression
Set type: genes whose expression correlates most with the named gene across public RNA-seq samples
Resource: https://amp.pharm.mssm.edu/lnchub/

Genes (100):
RGL4, NPIPB2, IRAK3, GAB3, IKZF1, EVI2B, TMEM71, SPDYE2B, NPIPB4, FAM117A, CLEC12A, PRAM1, AGO4, ATG16L2, DOK3, S100Z, HACD4, DENND3, SPN, ARRDC5, CEACAM4, LINGO3, TSSK3, NPIPB9, BIN2,
NAIP, CCDC200, C11orf21, NLRC3, NKTR, RASGRP4, CD33, SPDYE8, GOLGA8H, AKNA, ITGA4, ZNF169, NPIPB8, CNTRL, FAM229A, P2RY8, SYNE3, SIRPB2, PIK3R6, DOCK8, SPDYE6, NPIPB5, FLI1, NPIPB6, MACROH2A1,
RASSF1, LRRC37A, FLT3, ARHGAP9, INPP5D, HSH2D, RASGRP2, ARL17A, DNAH1, NCKAP1L, CARD8, SPDYE9, ATP8B4, MYO15B, DOCK2, FMNL1, PARVG, SPDYE21, DNHD1, NUTM2G, TMEM106A, DPEP2, WDFY2, LRRC37A2, BTBD18,
NPIPB3, RGS18, TEX52, MYO1F, KMT2D, LYL1, C16orf54, SPDYE2, FAM186B, TSPAN32, ARL17B, ADGRE2, PLCB2, EBLN2, PADI4, TSSK4, GAPT, TEC, GOLGA8K, CSF3R, RAB37, OGT, P2RX1, NFE2, SEC31B
